# PRKCB (protein kinase C beta)

Organism: Homo sapiens
Source: KEA3, PTMsigDB library
Content: substrates from PTMsigDB

Substrates (43):
GHRL, GRN, MAPT, H3C1, STMN1, PTPN11, TRPV6, FCER1G, SYT6, EPB41, SHC1, LMNB1, GSK3B, IBTK, C5AR1, PRKCB, MSX2, PPARA, DAB2, ANXA2, NOX5, GSK3A, ORAI1, ANXA1, ATF2,
OCLN, KIR3DL1, PIK3CG, KCNC4, PRKAA1, TYR, CHAT, FUS, RAB11A, TRPV1, NCF1, ITGB2, RPS6KB2, CFLAR, ILF3, TP73, IRS1, AKT1
